Cell type: Pan‐T cell, Liver, Combined hepatocellular carcinoma and cholangiocarcinoma
Species: Homo sapiens
Database: CellMarker 2.0
Papers: The distribution of immune cells within combined hepatocellular carcinoma and cholangiocarcinoma predicts clinical outcome. Clinical and translational medicine 2020 (PMID 32508015)
Tissue: Liver
Condition: Combined hepatocellular carcinoma and cholangiocarcinoma

Marker genes (1):
- CD3: experiment (PMID 32508015)
